Organism: Homo sapiens
Source: Enrichr library PFOCR Pathways 2023
Set type: genes read from a pathway figure of a published paper
Resource: https://pfocr.wikipathways.org/

Genes (21):
- APC (APC regulator of Wnt signaling pathway)
- APC2 (APC regulator of Wnt signaling pathway 2)
- BUB1 (BUB1 mitotic checkpoint serine/threonine kinase)
- BUB3 (BUB3 mitotic checkpoint protein)
- MCM2 (minichromosome maintenance complex component 2)
- MCM3 (minichromosome maintenance complex component 3)
- MCM6 (minichromosome maintenance complex component 6)
- MCM7 (minichromosome maintenance complex component 7)
- MRC1 (mannose receptor C-type 1)
- ORC2 (origin recognition complex subunit 2)
- ORC3 (origin recognition complex subunit 3)
- ORC5 (origin recognition complex subunit 5)
- PEF1 (penta-EF-hand domain containing 1)
- POP1 (POP1 ribonuclease P/MRP subunit)
- PPA2 (inorganic pyrophosphatase 2)
- RAD1 (RAD1 checkpoint DNA exonuclease)
- RAD17 (RAD17 checkpoint clamp loader component)
- RAD21 (RAD21 cohesin complex component)
- RBX1 (ring-box 1)
- RBX1-PS
- SKP1 (S-phase kinase associated protein 1)

Gene list: PMC3675828 F3
Study: PMC3675828
